tetralogy of Fallot
Xenopus laevis, Alliance of Genome Resources disease annotations

A combination of congenital heart defects consisting of four key features including VENTRICULAR SEPTAL DEFECTS; PULMONARY STENOSIS; RIGHT VENTRICULAR HYPERTROPHY; and a dextro-positioned AORTA. In this condition, blood from both ventricles (oxygen-rich and oxygen-poor) is pumped into the body often causing CYANOSIS.

Identifier: DOID:6419
Synonyms: Fallot's tetralogy; Fallot tetralogy; TOF; Ventricular septal defect with pulmonary stenosis or atresia, dextraposition of aorta, and hypertrophy of right ventricle
Parent terms: is a ventricular septal defect; is a pulmonary valve stenosis; is a Right Ventricular Hypertrophy; is a Overriding Aorta
Evidence codes: IEA electronic annotation

Associated genes (27):
- flt4.L (fms related tyrosine kinase 4 L homeolog): implicated via orthology, IEA based on FLT4 (Hsa)
- flt4.S (fms related tyrosine kinase 4 S homeolog): implicated via orthology, IEA based on FLT4 (Hsa)
- gata4.L (GATA binding protein 4 L homeolog): implicated via orthology, IEA based on GATA4 (Hsa)
- gata4.S (GATA binding protein 4 S homeolog): implicated via orthology, IEA based on GATA4 (Hsa)
- gata5.L (GATA binding protein 5 L homeolog): implicated via orthology, IEA based on GATA5 (Hsa)
- gata5.S (GATA binding protein 5 S homeolog): implicated via orthology, IEA based on GATA5 (Hsa)
- gata6.L (GATA binding protein 6 L homeolog): implicated via orthology, IEA based on GATA6 (Hsa)
- gata6.S (GATA binding protein 6 S homeolog): implicated via orthology, IEA based on GATA6 (Hsa)
- gja1.L (gap junction protein alpha 1 L homeolog): marker via orthology, IEA based on GJA1 (Hsa)
- gja1.S (gap junction protein alpha 1 S homeolog): marker via orthology, IEA based on GJA1 (Hsa)
- gja5.L (gap junction protein alpha 5 L homeolog): implicated via orthology, IEA based on GJA5 (Hsa)
- gja5.S (gap junction protein alpha 5 S homeolog): implicated via orthology, IEA based on GJA5 (Hsa)
- hira.L (histone cell cycle regulator L homeolog): marker via orthology, IEA based on HIRA (Hsa)
- hira.S (histone cell cycle regulator S homeolog): marker via orthology, IEA based on HIRA (Hsa)
- jag1.L (jagged 1 L homeolog): implicated via orthology, IEA based on JAG1 (Hsa)
- jag1.S (jagged 1 S homeolog): implicated via orthology, IEA based on JAG1 (Hsa)
- mthfd1.L (methylenetetrahydrofolate dehydrogenase (NADP+ dependent) 1, methenyltetrahydrofolate cyclohydrolase, formyltetrahydrofolate synthetase L homeolog): implicated via orthology, IEA based on MTHFD1 (Hsa)
- mthfr.L (methylenetetrahydrofolate reductase (NAD(P)H) L homeolog): implicated via orthology, IEA based on MTHFR (Hsa)
- mthfr.S (methylenetetrahydrofolate reductase (NAD(P)H) S homeolog): implicated via orthology, IEA based on MTHFR (Hsa)
- nkx2-5.L (NK2 homeobox 5 L homeolog): implicated via orthology, IEA based on NKX2-5 (Hsa)
- nkx2-5.S (NK2 homeobox 5 S homeolog): implicated via orthology, IEA based on NKX2-5 (Hsa)
- nrp1.L (neuropilin 1 L homeolog): implicated via orthology, IEA based on NRP1 (Hsa)
- tbx1.L (T-box 1 L homeolog): implicated via orthology, IEA based on TBX1 (Hsa)
- tbx1.S (T-box 1 S homeolog): implicated via orthology, IEA based on TBX1 (Hsa)
- tbx20.L (T-box 20 L homeolog): marker via orthology, IEA based on TBX20 (Hsa)
- zfpm2.L (zinc finger protein, FOG family member 2 L homeolog): implicated via orthology, IEA based on ZFPM2 (Hsa)
- zfpm2.S (zinc finger protein, FOG family member 2 S homeolog): implicated via orthology, IEA based on ZFPM2 (Hsa)
